GO term: DNA binding
Species: Rattus norvegicus
Database: Gene Ontology annotations
Description: Any molecular function by which a gene product interacts selectively and non-covalently with DNA (deoxyribonucleic acid).
Identifier: GO:0003677
Parent terms: is a nucleic acid binding
Child terms with annotated genes: DNA secondary structure binding (42); DNA template activity (1); bent DNA binding (3); damaged DNA binding (90); double-stranded DNA binding (1386); single-stranded DNA binding (128); DNA binding, bending (25); recombination hotspot binding (1); chromatin DNA binding (122); sequence-specific DNA binding (1404); DNA end binding (3); triplex DNA binding (2); G-quadruplex DNA binding (10); flap-structured DNA binding (2)
Aspect: molecular function
Further genes annotated only to more specific terms: 794
Evidence codes: EXP inferred from experiment; IBA biological aspect of ancestor; IDA direct assay; IEA electronic annotation; IMP mutant phenotype; ISO sequence orthology; ISS sequence or structural similarity; NAS non-traceable author statement; TAS traceable author statement

Genes annotated directly (129):
- Zbtb7a (zinc finger and BTB domain containing 7A): enables, ISO; ISS PMID:15337766
- Pax8 (paired box 8): enables, IDA PMID:15888455; IEA; ISS; ISO
- Tnp1 (transition protein 1): enables, IEA; ISS; IBA; ISO
- Rnf4 (ring finger protein 4): enables, IDA PMID:11319220
- Cebpe (CCAAT/enhancer binding protein epsilon): enables, IDA PMID:1884998; IEA
- Mef2c (myocyte enhancer factor 2C): enables, IDA PMID:11782488; IDA PMID:19654000; IEA; ISO
- Ilf2 (interleukin enhancer binding factor 2): enables, ISS; IBA; ISO
- Tfpt (TCF3 fusion partner): enables, IDA PMID:12841360; IBA
- Tal1 (TAL bHLH transcription factor 1, erythroid differentiation factor): contributes to, ISO | enables, ISO
- H2ac18 (H2A clustered histone 18): enables, TAS PMID:2011515; IEA; ISO
- Hist1h2af (histone cluster 1 H2A family member F): enables, TAS PMID:2011515; IEA; ISO
- Stat5b (signal transducer and activator of transcription 5B): enables, IDA PMID:11562369; IEA; ISO
- Fosl1 (FOS like 1, AP-1 transcription factor subunit): enables, IDA PMID:12371906; IEA
- Nr4a3 (nuclear receptor subfamily 4, group A, member 3): enables, IDA PMID:7556683; IEA
- Gtf3c6 (general transcription factor 3C subunit 6): contributes to, IEA; ISO
- Hist1h2ai (histone cluster 1, H2ai): enables, TAS PMID:2011515; IEA; ISO
- Nfic (nuclear factor I/C): enables, IDA PMID:18602130; IEA
- Nr1h4 (nuclear receptor subfamily 1, group H, member 4): enables, IDA PMID:11533040; IEA
- Rfc3 (replication factor C subunit 3): contributes to, ISO | enables, IEA
- Zfp292 (zinc finger protein 292): enables, IDA PMID:8370519; IBA
- Ighmbp2 (immunoglobulin mu DNA binding protein 2): enables, IDA PMID:15358184; IEA; ISO
- Gtf3a (general transcription factor III A): enables, IDA PMID:11814676; ISO
- Dna2 (DNA replication helicase/nuclease 2): enables, ISS
- H2ac20 (H2A clustered histone 20): enables, TAS PMID:2011515; IEA; ISO
- Tbp (TATA box binding protein): enables, IDA PMID:16112330; IEA; ISO
- Usf1 (upstream transcription factor 1): enables, IDA PMID:12200434; ISO
- Cebpb (CCAAT/enhancer binding protein beta): enables, IDA PMID:11792653; IDA PMID:1377818; IEA; ISO
- Relb (RELB proto-oncogene, NF-kB subunit): enables, IDA PMID:17250675; IEA; ISO
- Bhlha15 (basic helix-loop-helix family, member a15): enables, IDA PMID:9073453; IDA PMID:9753324; IEA; ISO
- Taf4 (TATA-box binding protein associated factor 4): enables, IBA; ISO
- Cry2 (cryptochrome circadian regulator 2): enables, IBA; ISO
- H2ac25 (H2A clustered histone 25): enables, TAS PMID:2011515; IEA; ISO
- Akap8 (A-kinase anchoring protein 8): enables, IDA PMID:8125992; IEA
- Hes1 (hes family bHLH transcription factor 1): enables, IDA PMID:9389649; IEA; ISO
- H2ac23 (H2A clustered histone 23): enables, TAS PMID:2011515; IEA; ISO
- Top2a (DNA topoisomerase II alpha): enables, IDA PMID:11334111; TAS PMID:8390253; IEA; ISO
- Nkx2-1 (NK2 homeobox 1): enables, IDA PMID:1976511; TAS PMID:1976511; IEA; ISO
- Hnf1b (HNF1 homeobox B): enables, TAS PMID:1673926; IEA; ISO; ISS PMID:1677179
- Zhx1 (zinc fingers and homeoboxes 1): enables, IDA PMID:12062805; IEA
- Egr2 (early growth response 2): enables, TAS PMID:8619872; ISO
- Crx (cone-rod homeobox): enables, IDA PMID:9465110; IEA
- Nfia (nuclear factor I/A): enables, IDA PMID:10432316; IDA PMID:18602130; ISO
- Rest (RE1-silencing transcription factor): enables, IDA PMID:9454838; ISO
- H4c1 (H4 clustered histone 1): enables, TAS PMID:1706721; IEA
- Esr1 (estrogen receptor 1): enables, IMP PMID:12372009; IEA
- Pogk (pogo transposable element derived with KRAB domain): enables, IBA; IEA
- Ctcf (CCCTC-binding factor): enables, TAS PMID:10582586; ISO
- Foxm1 (forkhead box M1): enables, IDA PMID:9242644; IEA; ISO
- Ets2 (ETS proto-oncogene 2, transcription factor): enables, IDA PMID:11279115; IEA
- Mcm7 (minichromosome maintenance complex component 7): enables, TAS PMID:12677008; IEA
- Ldb1 (LIM domain binding 1): contributes to, IEA; ISO
- App (amyloid beta precursor protein): enables, ISS
- Hp1bp3 (heterochromatin protein 1, binding protein 3): enables, IEA; ISS; IBA; ISO
- Slc25a16 (solute carrier family 25 member 16): enables, ISS
- Foxd3 (forkhead box D3): enables, IDA PMID:7683413
- Ercc4 (ERCC excision repair 4, endonuclease catalytic subunit): contributes to, ISO | enables, IEA
- Smad2 (SMAD family member 2): contributes to, ISO | enables, ISO
- Hivep1 (HIVEP zinc finger 1): enables, IDA PMID:1901405; IEA; ISO
- Hnf1a (HNF1 homeobox A): enables, IDA PMID:1763325; IEA; ISO
- Fosl2 (FOS like 2, AP-1 transcription factor subunit): enables, IDA PMID:12358739; IEA
- Ar (androgen receptor): enables, TAS PMID:12865346; IEA
- Hist1h2ao (histone cluster 1, H2ao): enables, TAS PMID:1706721; IEA
- Pou6f1 (POU class 6 homeobox 1): enables, IDA PMID:7901208; IEA; ISO
- Sod2 (superoxide dismutase 2): enables, IDA PMID:19228881
- Sox11 (SRY-box transcription factor 11): enables, TAS PMID:9632656; IEA; ISO
- Chd8 (chromodomain helicase DNA binding protein 8): enables, ISS; IBA; IEA; ISO
- Stat1 (signal transducer and activator of transcription 1): enables, IDA PMID:7519422; IEA; ISO
- Top1 (DNA topoisomerase I): enables, IDA PMID:10469141; IEA; ISO
- Batf3 (basic leucine zipper ATF-like transcription factor 3): enables, TAS PMID:10878360; IEA
- Foxa3 (forkhead box A3): enables, IDA PMID:12000309; TAS PMID:12000309; IEA; ISO
- Gata1 (GATA binding protein 1): enables, IDA PMID:7957872; IEA; ISO
- Hist1h2al1 (histone cluster 1 H2A family like 1): enables, TAS PMID:2011515; IEA; ISO
- Sp4 (Sp4 transcription factor): enables, IDA PMID:15572681
- H1f4 (H1.4 linker histone, cluster member): enables, EXP PMID:9109385; IEA; ISO
- Junb (JunB proto-oncogene, AP-1 transcription factor subunit): enables, IDA PMID:12371906; IEA; ISO
- Nupr1 (nuclear protein 1, transcriptional regulator): enables, ISS; IEA
- Pou3f2 (POU class 3 homeobox 2): enables, IDA PMID:8276233; IEA; ISO
- Ddit3 (DNA-damage inducible transcript 3): contributes to, IDA PMID:8657121 | enables, ISS; ISO
- Hist1h2ac (histone cluster 1 H2A family member C): enables, TAS PMID:2011515; IEA; ISO
- Stat4 (signal transducer and activator of transcription 4): enables, IDA PMID:7519422; IEA; ISO
- Smad4 (SMAD family member 4): contributes to, IEA; ISO | enables, IDA PMID:16959941; IEA; ISO
- Zfp111 (zinc finger protein 111): enables, NAS PMID:7595478
- Foxc2 (forkhead box C2): enables, IDA PMID:7683413; ISO
- Nfkb1 (nuclear factor kappa B subunit 1): enables, IDA PMID:19414010; IEA; ISO
- Foxe3 (forkhead box E3): enables, IEA; ISO; ISS PMID:25504734
- Foxh1 (forkhead box H1): contributes to, IEA; ISO | enables, IEA; ISO
- LOC100910554 (histone H2A type 1-like): enables, TAS PMID:2011515; IEA; ISO
- Carf (calcium responsive transcription factor): enables, IDA PMID:11832226; ISO
- Polb (DNA polymerase beta): enables, IDA PMID:11330999; IEA
- Gata4 (GATA binding protein 4): enables, IDA PMID:11994297; IDA PMID:8007990; IEA; ISO
- Drap1 (Dr1 associated protein 1): contributes to, IEA; ISO
- St18 (ST18 C2H2C-type zinc finger transcription factor): enables, IDA PMID:9478997
- Mlxipl (MLX interacting protein-like): contributes to, ISO | enables, IDA PMID:11724780
- Stat3 (signal transducer and activator of transcription 3): enables, IDA PMID:8530402; IEA; ISS; ISO
- Zbtb10 (zinc finger and BTB domain containing 10): enables, IDA PMID:10075714
- Myt1l (myelin transcription factor 1-like): enables, IDA PMID:10606515
- H2ac1 (H2A clustered histone 1): enables, TAS PMID:2011515; IEA; ISO
- H4c14 (H4 clustered histone 14): enables, TAS PMID:1706721; IEA
- Ptf1a (pancreas associated transcription factor 1a): enables, IDA PMID:2788241; IDA PMID:8861960; ISS; IEA; 1 more
- H2ac10 (H2A clustered histone 10): enables, TAS PMID:2011515; IEA; ISO
- Myc (MYC proto-oncogene, bHLH transcription factor): enables, IDA PMID:11799123; ISO
- H2ac21 (H2A clustered histone 21): enables, TAS PMID:2011515; IEA; ISO
- hist1h2ail2 (histone cluster 1, H2ai-like2): enables, TAS PMID:2011515; IEA; ISO
- H4cl1 (histone H4C like 1): enables, TAS PMID:1706721; IEA
- H4c8 (H4 clustered histone 8): enables, TAS PMID:1706721; IEA
- Npm1 (nucleophosmin 1): enables, IDA PMID:8611572
- Hist1h2an (histone cluster 1, H2an): enables, TAS PMID:2011515; IEA; ISO
- Tcf3 (transcription factor 3): contributes to, ISO | enables, ISS; ISO
- Sox10 (SRY-box transcription factor 10): enables, IDA PMID:9412504; IEA; ISO
- H2aj (H2A.J histone): enables, TAS PMID:2011515; IEA; ISO
- H2ac12 (H2A clustered histone 12): enables, TAS PMID:2011515; IEA; ISO
- Cbfb (core-binding factor subunit beta): enables, IDA PMID:9930766
- Pparg (peroxisome proliferator-activated receptor gamma): enables, IDA PMID:16257923; IEA; ISO
- Ptpn2 (protein tyrosine phosphatase, non-receptor type 2): enables, TAS PMID:1849097
- Pou4f1 (POU class 4 homeobox 1): enables, TAS PMID:15492043; IEA; ISO
- Dnase1l3 (deoxyribonuclease 1L3): enables, IDA PMID:9665719; IBA
- H2ac4 (H2A clustered histone 4): enables, TAS PMID:2011515; IEA; ISO
- H2ax (H2A.X variant histone): enables, TAS PMID:2011515; IEA; ISO
- Huwe1 (HECT, UBA and WWE domain containing E3 ubiquitin protein ligase 1): enables, IDA PMID:7968380
- Xbp1 (X-box binding protein 1): enables, TAS PMID:15171721
- Hist2h2aa2 (histone cluster 2 H2A family member A2): enables, TAS PMID:2011515; IEA; ISO
- Fos (Fos proto-oncogene, AP-1 transcription factor subunit): enables, IDA PMID:2105492; IEA; ISO
- Nr0b1 (nuclear receptor subfamily 0, group B, member 1): enables, TAS PMID:15358680
- Lyar (Ly1 antibody reactive): enables, IEA; ISS; IBA; ISO
- Cebpa (CCAAT/enhancer binding protein alpha): enables, IDA PMID:1377818; IEA
- H2bc1 (H2B clustered histone 1): enables, IDA PMID:3666307; IEA; IBA
- Onecut1 (one cut homeobox 1): enables, IMP PMID:8790352; IEA; ISO
- Cebpg (CCAAT/enhancer binding protein gamma): enables, IDA PMID:1377818; ISO
- Hist1h2ah (histone cluster 1 H2A family member H): enables, TAS PMID:2011515; IEA; ISO

Genes annotated directly: enables, IEA (607):
AABR07035218.1, Adnp, Adnp2, Adnp2l1, Agbl4, Aire, Akap8l, Alx1, Alx3, Alx4, Apex2, Apex2l1, Arid5a, Arx, Ash1l, Asxl1, Asxl2, Asxl3, Banp, Barhl1, Barhl2, Barx1, Batf, Batf2, Baz2b,
Bbx, Bend2, Bend3, Bend4, Bend5, Bend6, Bend7, Bhlhe41, Brca1, Brip1, Bsx, Btaf1, Camta1, Camta2, Ccdc81, Cdx1, Cdx2, Cdx4, Cenpa, Cenpt, Cenpw, Cenpwl1, Cers3, Cers4, Cers5,
Cers6, Cic, Cphx1, Crxos1, Cxxc1, Cxxc4, Cxxc5, Cxxc5l1, Dbx1, Dbx2, Dclre1a, Deaf1, Dek, Dhx58, Dicer1, Dlx4, Dlx6, Dmc1, Dmrt1, Dmrt2, Dmrta1, Dmrta2, Dmrtb1, Dmrtc2, Dmtf1l2,
Dntt, Dux4, E2f7, Ebf3, Edf1, Eepd1, Elf1, Elf2, Elf4, Elf5, Elk4, Eme2, Emx1, Emx2, En1, En2, ENSRNOG00000062927, ENSRNOG00000067430, ENSRNOG00000068893, Eomes, Ep400, Ercc2, Ercc3, Ercc4l1, Ercc5,
Erf, Erfl, Erg, Esrra, Esrrb, Esrrg, Esx1, Etv1, Etv2, Etv3, Etv3l, Etv5, Evx1, Evx2, Fan1, Fancm, Fbh1, Fbxl19, Fbxo21, Fli1, Foxb1, Foxb2, Foxd2, Foxe1, Foxi1,
Foxi3, Foxj2, Foxj3, Foxk2, Foxl3, Foxn1, Foxn2, Foxn3, Foxn4, Foxo6, Foxr1, Foxr2, Gabpa, Gata5, Gbx1, Gbx2, Gcfc2, Gcm2, Gen1, Gmeb1, Gmeb2, Gpbp1l1, Gpbp1l2, Gsc, Gsc2,
Gsx1, Gtf2e2, Gtf2f1, Gtf2ird1, Gtf2ird2, Gtf3c1, H1f10, H1f8, H2ab2, H2al3, H2ap, H2az1, H2az2, H2az2l1, H2az2l2, H2az2l3, H2bc12, H2bc12l1, H2bc14, H2bc18, H2bc21, H2bc27, H2bc3, H2bc8, H2bc9,
H3c1, H3c10, H3f3a, H3f3al3, H3f3b, H3f3bl2, H3f3l1, Haus3, Hdx, Hes2, Hes3, Hes5, Hes6, Hes7, Hey1, Heyl, Hhex, Hils1, Hist1h3b, Hlx, Hmbox1, Hmg20a, Hmg20b, Hmga2, Hmgb1,
Hmgb1l1, Hmgb1l2, Hmgb1l3, Hmgb1l5, Hmgb3l1, Hmgb4, Hmgb4l1, Hmgb4l2, Hmgb4l4, Hmgb4l5, Hmgb4l6, Hmgb4l7, Hmgb4l8, Hmgb4l9, Hmgxb3, Hmgxb4, Hmx2, Hmx3, Hnf4g, Hopx, Hoxa1, Hoxa10, Hoxa11, Hoxa2, Hoxa3,
Hoxa4, Hoxb13, Hoxb2, Hoxb3, Hoxb8, Hoxb9, Hoxc10, Hoxc11, Hoxc12, Hoxc13, Hoxc4, Hoxc5, Hoxc6, Hoxc9, Hoxd1, Hoxd11, Hoxd12, Hoxd3, Hoxd4, Hoxd8, Ifih1, Irf3, Irf4, Irf5, Irf9,
Irx1, Irx2, Irx3, Irx4, Irx5, Irx6, Isl2, Isx, Kat6b, Kdm2a, Kdm2b, Kdm5c, Kdm5d, Kif22, Kin, Kmt2b, Lbx1, Lbx2, Lcorl, Lhx1, Lhx2, Lhx4, Lhx5, Lhx6, Lhx8,
Lhx9, Lig1, Lig3, Lmx1a, Lmx1b, LOC100361636, LOC103690904, LOC103694587, LOC108348215, LOC108349258, LOC108350839, LOC108352140, LOC120093070, LOC120093163, LOC120095168, LOC120098145, LOC120099255, LOC120099272, LOC120099313, LOC134478941, LOC134483981, LOC134484169, LOC134484451, LOC134485624, Ly6h,
Macroh2a1, Macroh2a2, Maff, Mafk, Majin, Mbd3l1, Mcm2, Mcm3, Mcm4, Mcm5, Mcm6, Mcm8, Mcm9, Mcmdc2, Mef2b, Meiosin, Meis3, Meox1, Meox2, Mga, Mixl1, Mkx, Mnx1, Msx1, Msx3,
Mus81, Mutyh, Mybbp1a, Mybl1, Mybl2, Myrf, Myrfl, Mysm1, Nacc1, Nacc2, Neil1, Neil2, Neil3, Nfatc2, Nfatc4, Nfe2l1, Nfe2l3, Nfil3, Nfilz, Nfix, Nfkb2, Nfkbiz, Nkx1-1, Nkx1-2, Nkx2-2,
Nkx2-3, Nkx2-4, Nkx2-6, Nkx2-8, Nkx3-2, Nkx6-1, Nkx6-3, Nobox, Noto, Nr1h3, Nr1h5, Nr2e1, Nr2e3, Nr2f1, Nr6a1, Nrl, Nsd2, Nthl1, Obox1, Obox2, Obox2l1, Obox2l2, Obox6l, Onecut2, Onecut3,
Orc3, Orc4, Orc6, Otud7a, Otud7b, Otx1, Ovol3, Pax1, Pax3, Pax7, Pax9, Paxbp1, Pbrm1, Pbx2, Pbx3, Pbx4, Pcna, Pdcd5, Pdcd5l1, Pdx1, Pgr, Phox2a, Phox2b, Pin4, Pitx1,
Pitx3, Pms1, Pogz, Pola2, Pold2, Poldip2, Pole2, Pole4l1, Polk, Poll, Polm, Poln, Polq, Polr1a, Polr1b, Polr1c, Polr1d, Polr1e, Polr2b, Polr2c, Polr2e, Polr2f, Polr2j, Polr2k, Polr2l,
Polr2sl1, Polr3a, Polr3b, Polr3c, Polr3d, Polr3h, Polrmt, Pot1, Pot1b, Pou2af2, Pou3f4, Pou4f2, Pou4f3, Pou5f2, Pou6f2, Ppara, Prm1, Prm2, Prop1, Prox2, Prrx2, Rabgef1, Rad18, Rad51, Rad51b,
Rad51c, Rad51d, Rag1, Rag2, Rarb, Rax, Rel, Rev3l, Rfc2, Rfc4, Rfc5, Rfx2, Rfx3, Rfx5, Rfx6, Rfx7, Rfx8, RGD1559747, RGD1564748, Rhoxf10, Rhoxf11, Rhoxf12, Rhoxf13, Rhoxf2b, Rhoxf3,
Rhoxf4g, Rhoxf7, Rhoxf8, Rhoxf9, Rhoxf9l1, Rhoxl, Rorb, Rorc, Rpa1, Rpa3, Rpa3l1, Rps3l1, Rtel1, Rtf1, Runx2, Rxrb, Rxrg, Samd1, Samd11, Satb2, Sebox, Setbp1, Setdb2, Shox2, Shprh,
Sim1, Six2, Six6, Slx4, Smarca1, Smarca2, Sox14, Sox30, Sox7, Sox8, Sp100, Sp110, Sp140, Spdef, Spic, Sprtn, Srcap, Sry2, Sry3, Sry3A, Sry3B1, Sry3C, Sry4, Ssrp1, Stat2,
Stat6, Sub1, Supt6h, Tbpl1, Tbx10, Tbx15, Tbx18, Tbx4, Tbxt, Tcf7l2, Tdp2, Tead1, Terf1, Terf2, Tet3, Tgif1, Tgif2, Tgif2lx2, Thap12, Thap2, Thap3, Thap6, Thap7, Thrb, Tial1,
Tlx1, Tlx2, Tlx3, Tmpo, Tnfaip3, Tnp2, Top1mt, Top2b, Top3a, Top3b, Tox, Tshz1, Tshz2, Twnk, Ubtfl1, Ubtfl2, Uimc1, Uncx, Upf1, Vax1, Vax2, Ventx, Vsx1, Vsx2, Wdhd1,
Wrnip1, Wt1, Xpc, Xrcc2, Xrcc3, Xrcc5, Xrcc6, Zbed4, Zbed6, Zbtb26, Zbtb49, Zbtb6, Zeb1, Zeb2, Zfand3, Zfand5, Zfand6, Zfhx2, Zfhx3, Zfhx4, Zfp146, Zfp27, Zfp605, Zfp711, Zfx,
Zfy1, Zhx2, Zhx3, Zmynd11, Znf768, Znf81, Zzz3

Genes annotated directly: enables, ISO (141):
- Ing2 (inhibitor of growth family, member 2)
- Zic4 (Zic family zinc finger 4)
- Irf1 (interferon regulatory factor 1)
- Epas1 (endothelial PAS domain protein 1)
- Dnajb6 (DnaJ heat shock protein family (Hsp40) member B6)
- Nhej1 (nonhomologous end-joining factor 1)
- Dot1l (DOT1 like histone lysine methyltransferase)
- Rc3h2 (ring finger and CCCH-type domains 2)
- Klf13 (KLF transcription factor 13)
- Crebbp (CREB binding lysine acetyltransferase)
- Zic5 (Zic family zinc finger 5)
- Ncor1 (nuclear receptor co-repressor 1)
- Wdr48 (WD repeat domain 48)
- Zfp219 (zinc finger protein 219)
- Slpi (secretory leukocyte peptidase inhibitor)
- Mitf (melanocyte inducing transcription factor)
- Srrt (serrate, RNA effector molecule)
- Elf3 (E74 like ETS transcription factor 3)
- Mecom (MDS1 and EVI1 complex locus)
- Foxd1 (forkhead box D1)
- Klf15 (KLF transcription factor 15)
- Rybp (RING1 and YY1 binding protein)
- Tcf12 (transcription factor 12)
- Trim16 (tripartite motif-containing 16)
- Egr1 (early growth response 1)
- Cdk9 (cyclin-dependent kinase 9)
- Dlx1 (distal-less homeobox 1)
- Glis3 (GLIS family zinc finger 3)
- Dmbt1 (deleted in malignant brain tumors 1)
- Klf16 (KLF transcription factor 16)
- Ttf1 (transcription termination factor 1)
- Tcf4 (transcription factor 4)
- Ogg1 (8-oxoguanine DNA glycosylase)
- Ddx41 (DEAD-box helicase 41)
- Dffb (DNA fragmentation factor subunit beta)
- Rad51ap1 (RAD51 associated protein 1)
- Med6 (mediator complex subunit 6)
- Creb3 (cAMP responsive element binding protein 3)
- Pias2 (protein inhibitor of activated STAT, 2)
- Dtd1 (D-aminoacyl-tRNA deacylase 1)
- Rad50 (RAD50 double strand break repair protein)
- Hdac4 (histone deacetylase 4)
- Foxa1 (forkhead box A1)
- Msh3 (mutS homolog 3)
- Ybx3 (Y box binding protein 3)
- Neurod1 (neuronal differentiation 1)
- Hnf4a (hepatocyte nuclear factor 4, alpha)
- Klf12 (KLF transcription factor 12)
- Nme1 (NME/NM23 nucleoside diphosphate kinase 1)
- Zfp628 (zinc finger protein 628)
- Kcnip3 (potassium voltage-gated channel interacting protein 3)
- Dlx2 (distal-less homeobox 2)
- Pura (purine rich element binding protein A)
- Foxa2 (forkhead box A2)
- Swap70 (switching B-cell complex subunit SWAP70)
- Taf5 (TATA-box binding protein associated factor 5)
- Setmar (SET and mariner transposase domain methyltransferase)
- Haspin (histone H3 associated protein kinase)
- Srebf2 (sterol regulatory element binding transcription factor 2)
- Atf2 (activating transcription factor 2)
- Sox6 (SRY-box transcription factor 6)
- Taf10 (TATA-box binding protein associated factor 10)
- Mapt (microtubule-associated protein tau)
- Taf13 (TATA-box binding protein associated factor 13)
- Foxp1 (forkhead box P1)
- Hnrnpa1 (heterogeneous nuclear ribonucleoprotein A1)
- Taf4b (TATA-box binding protein associated factor 4b)
- Rpl7 (ribosomal protein L7)
- Men1 (menin 1)
- Usf2 (upstream transcription factor 2, c-fos interacting)
- Rbfox3 (RNA binding fox-1 homolog 3)
- Zscan21 (zinc finger and SCAN domain containing 21)
- Npas2 (neuronal PAS domain protein 2)
- Bclaf3 (BCLAF1 and THRAP3 family member 3)
- C1d (C1D nuclear receptor corepressor)
- Ahr (aryl hydrocarbon receptor)
- Secisbp2 (SECIS binding protein 2)
- Tead3 (TEA domain transcription factor 3)
- Hif3a (hypoxia inducible factor 3 subunit alpha)
- Hif1a (hypoxia inducible factor 1 subunit alpha)
- Glis1 (GLIS family zinc finger 1)
- Nostrin (nitric oxide synthase trafficking)
- Bcl6b (BCL6B, transcription repressor)
- Gtf2a1 (general transcription factor 2A subunit 1)
- Map1s (microtubule-associated protein 1S)
- Sfpq (splicing factor proline and glutamine rich)
- Impdh1 (inosine monophosphate dehydrogenase 1)
- Cr2 (complement C3d receptor 2)
- Pcbp2 (poly(rC) binding protein 2)
- Pds5b (PDS5 cohesin associated factor B)
- Zfp57 (zinc finger protein 57)
- Whr1 (winged helix repair factor 1)
- Plagl1 (PLAG1 like zinc finger 1)
- Tfeb (transcription factor EB)
- Ccnt1 (cyclin T1)
- Dtnb (dystrobrevin, beta)
- Hdac3 (histone deacetylase 3)
- Zic2 (Zic family zinc finger 2)
- Rpsa (ribosomal protein SA)
- Glis2 (GLIS family zinc finger 2)
- Tfe3 (transcription factor binding to IGHM enhancer 3)
- Tead2 (TEA domain transcription factor 2)
- Bnc2 (basonuclin zinc finger protein 2)
- Sphk1 (sphingosine kinase 1)
- Rps3 (ribosomal protein S3)
- Hnrnpu (heterogeneous nuclear ribonucleoprotein U)
- Neurod2 (neuronal differentiation 2)
- Cenpx (centromere protein X)
- Nfyb (nuclear transcription factor Y subunit beta)
- Colec11 (collectin sub-family member 11)
- Foxp2 (forkhead box P2)
- Ncbp2 (nuclear cap binding protein subunit 2)
- Snrpa (small nuclear ribonucleoprotein polypeptide A)
- Taf9 (TATA-box binding protein associated factor 9)
- Sirt6 (sirtuin 6)
- Tardbp (TAR DNA binding protein)
- Zfp90 (zinc finger protein 90)
- Sp7 (Sp7 transcription factor)
- Ilf3 (interleukin enhancer binding factor 3)
- Nr2c1 (nuclear receptor subfamily 2, group C, member 1)
- Yy1 (YY1 transcription factor)
- Dnmt3b (DNA methyltransferase 3 beta)
- Ddx3x (DEAD-box helicase 3, X-linked)
- Tlr8 (toll-like receptor 8)
- Msl3 (MSL complex subunit 3)
- Nr1d2 (nuclear receptor subfamily 1, group D, member 2)
- Neurog1 (neurogenin 1)
- Zkscan3 (zinc finger with KRAB and SCAN domains 3)
- Max (MYC associated transcriptional regulator X)
- Xrcc4 (X-ray repair cross complementing 4)
- Wrn (WRN RecQ like helicase)
- Sall1 (spalt-like transcription factor 1)
- Brd4 (bromodomain containing 4)
- Hinfp (histone H4 transcription factor)
- Nr1d1 (nuclear receptor subfamily 1, group D, member 1)
- Ep300 (EP300 lysine acetyltransferase)
- Tfap2a (transcription factor AP-2 alpha)
- E2f3 (E2F transcription factor 3)
- Zbtb20 (zinc finger and BTB domain containing 20)
- Taf11 (TATA-box binding protein associated factor 11)
- Nfib (nuclear factor I/B)

Genes annotated directly: enables, IEA; ISO (285):
Foxo3 Foxf2 Msh6 Sox2 Tbx22 Zfp395 Foxp3 Fen1 Nanog Zfp496 Tbx1 Trim28 Tbr1 Bach1 Esr2 Nfe2 Exo1 Topors Jun Sry3b2 Gli1 Lep Hsf2 Tbl1x Stat5a
Tdg Pou2f2 Hoxb1 Nfatc1 Irf2 Meis2 Bhlhe40 Pou3f1 Tfap2c Creb3l4 Six1 Pbx1 Pias4 H1f5 Mlf1 E2f1 Pax5 Tp73 Nfe2l2 Rpa2 Sox17 Six5 Hmgb2l2 Tead4 Sox12
Hoxb4 Hoxa7 Arid3a Maf Nfatc3 Eme1 Gtf2b Nfyc Atf3 Pknox2 Ino80 Arid1b Pax2 Ttc5 Kdm5b Bclaf1 Mecp2 Gpbp1 Jdp2 E4f1 Arid1a Prrx1 Kmt2a Dlx5 Taf1
Mafa Mafb Elk3 Rfxap Zbtb7b Nfya Taf6 Mnt Nkx3-1 Ankrd1 Irf8 Runx3 Hoxa5 Nr1i3 Ovol2 Zfp512b Cux1 Tbpl2 Arid4b Tbx19 Rbpjl Ncoa1 Irf7 Sox13 Ercc6
Pou1f1 Hoxc8 Rbpj Zbtb32 Klf2 Ebf2 Tbx21 Hivep3 Zbtb17 Sox21 Pax4 Tet1 Ezh2 Arid5b Pax6 Med1 Tbl1xr1 Tfap2e Sim2 Foxl2 Cgas Tcf7 Kdm5a Ptges2 Pou5f1
Hoxd10 Rela Atf1 Sap30l Hoxd9 Spi1 Sp1 Snapc4 E2f4 Msx2 Mef2a Nr1h2 Ddx11 Atoh1 Foxc1 Pou3f3 Grhl1 Ctcfl1 Vdr Irf6 Rfx1 Nfat5 E2f6 Sp3 Myb
Pitx2 Drgx Zfp326 Gcm1 Rarg Cux2 Hoxb7 Foxp4 Tert Creb1 Pkp1 Smad3 Mpg Surf6 Pou2f1 H1f6 Zfp512 Ikzf1 Ebf1 Endov Pou2f3 Runx1 Hmgb3 Rxra H1f0
Klf7 Nr2f2 Mafg Six3 Foxf1 Ascl3 Foxo1 Bach2 Trex1 Tcf7l1 Ebf4 Klf5 Neurl4 Hand1 Prox1 Sox18 Nr4a1 Nr5a1 Thap11 Qrich1 Sry Trex2 Sox1 Rara Zfp341
Barx2 Hoxa13 Homez Dmbx1 Lhx3 Gata2 Gsx2 Crem Ccdc25 Jarid2 Pole Foxo4 Arid4a Pou2af1 Cebpd Hesx1 Polg Dnmt3a Smarcb1 Hsf1 Six4 Zfp467 Hoxd13 Tcfl5 Hdac1
Tfap4 Taf12 Parp1 Foxk1 Nkx2-5 Hmga1 Nr4a2 Helt Rora Isl1 Mbd1 Nr3c1 Mlx H4f3 Rev1 Pknox1 Pms2 Bccip Etv4 Blm Zbtb16 Dlx3 Jund Ppard Setdb1
Tbx2 E2f8 Zbp1 Pou2af3 Aifm2 Srf Mef2d Sox4 Zfp513 Gata6 Polr2a H1f2 Hmx1 Rad52 Baz2a Meis1 Pold1 Fosb Foxs1 Rnf6 Satb1 Etv6 Sox15 Mbd2 Morc3
Mbd3 H1f1 Sox9 Ehf Sox3 Ncor2 Tbx20 Sin3a Tp63 Hey2

Genes annotated directly: enables, IEA; IBA; ISO (9):
Cdt1, Trnp1, Lig4, Palb2, Banf1, Arid2, Mbd4, Dnmt1, Smarca5

Genes annotated directly: enables, IEA; IBA (29):
- Arid3b (AT-rich interaction domain 3B)
- Arid3c (AT-rich interaction domain 3C)
- Banf2 (BANF family member 2)
- Cenpb (centromere protein B)
- Chd3 (chromodomain helicase DNA binding protein 3)
- Chd4 (chromodomain helicase DNA binding protein 4)
- Chd5 (chromodomain helicase DNA binding protein 5)
- H2bc4 (H2B clustered histone 4)
- H2bc6 (H2B clustered histone 6)
- H2bcl1 (H2B clustered histone like 1)
- H2bcl2 (H2B clustered histone like 2)
- H2bl1 (H2B.L histone variant 1)
- H3c13 (H3 clustered histone 13)
- H3c15 (H3 clustered histone 15)
- Hist1h2bg (histone cluster 1, H2bg)
- Hist1h2bo (histone cluster 1 H2B family member O)
- Hist1h2bq (histone cluster 1 H2B family member Q)
- Hist3h2ba (histone cluster 3, H2ba)
- Jrk (Jrk helix-turn-helix protein)
- Jrkl (JRK-like)
- LOC120097727 (uncharacterized LOC120097727)
- Otp (orthopedia homeobox)
- Rfc1 (replication factor C subunit 1)
- Spo11 (SPO11 initiator of meiotic double strand breaks)
- Tigd2 (tigger transposable element derived 2)
- Tigd3 (tigger transposable element derived 3)
- Tigd4 (tigger transposable element derived 4)
- Tigd5 (tigger transposable element derived 5)
- Tshz3 (teashirt zinc finger homeobox 3)

Genes annotated directly: enables, IEA; ISS; ISO (9):
Kat6a, Apex1, Nkx6-2, Tp53, Hmgb2l1, Pola1, Hmgb2, Nr5a2, Dnttip1

Genes annotated directly: contributes to, ISO (8):
Ercc1, Gtf3c2, Lmo2, Mre11, Mxd3, Mxd4, Myod1, Rab24

Genes annotated directly: enables, IBA; IEA; ISO (6):
Spty2d1 Spata24 Smc1b Rlf Glyr1 Smarcad1

Genes annotated directly: enables, ISS; IEA; ISO (9):
Aifm1, Atf4, Dedd, Lyl1, Srebf1, Supv3l1, Tbx6, Zc3h12a, Zfp422

Genes annotated directly: enables, ISS; ISO (15):
- Tbx5 (T-box transcription factor 5)
- Ppargc1a (PPARG coactivator 1 alpha)
- Pkp2 (plakophilin 2)
- Oasl (2'-5'-oligoadenylate synthetase-like)
- Clock (clock circadian regulator)
- Mterf2 (mitochondrial transcription termination factor 2)
- Msh2 (mutS homolog 2)
- Nme2 (NME/NM23 nucleoside diphosphate kinase 2)
- Alb (albumin)
- Rtf2 (replication termination factor 2)
- Ets1 (ETS proto-oncogene 1, transcription factor)
- Lrrfip1 (LRR binding FLII interacting protein 1)
- Lef1 (lymphoid enhancer binding factor 1)
- Bmal1 (basic helix-loop-helix ARNT like 1)
- Ager (advanced glycosylation end product-specific receptor)

Genes annotated directly: enables, IBA (20):
- Atad5 (ATPase family, AAA domain containing 5)
- Chd6 (chromodomain helicase DNA binding protein 6)
- Chd7 (chromodomain helicase DNA binding protein 7)
- Chtf18 (chromosome transmission fidelity factor 18)
- Cry1 (cryptochrome circadian regulator 1)
- Dnase1 (deoxyribonuclease 1)
- Dnase1l1 (deoxyribonuclease 1-like 1)
- Dnase1l2 (deoxyribonuclease 1 like 2)
- Dnmt3c
- Lin9 (lin-9 DREAM MuvB core complex component)
- Nabp1 (nucleic acid binding protein 1)
- Nabp2 (nucleic acid binding protein 2)
- Phf19 (PHD finger protein 19)
- Smarca4 (SWI/SNF related BAF chromatin remodeling complex subunit ATPase 4)
- Smc1a (structural maintenance of chromosomes 1A)
- Thrap3 (thyroid hormone receptor associated protein 3)
- Timeless (timeless circadian regulator)
- Wdr76 (WD repeat domain 76)
- Yaf2 (YY1 associated factor 2)
- Zfp654 (zinc finger protein 654)

Shown not to apply (13):
- Xrcc4 : enables, ISO
- Hipk2 (homeodomain interacting protein kinase 2): enables, ISO
- Mbd6 (methyl-CpG binding domain protein 6): enables, ISO
- Cebpz (CCAAT/enhancer binding protein zeta): enables, ISO
- Runx1t1 (RUNX1 partner transcriptional co-repressor 1): enables, ISO
- Strbp (spermatid perinuclear RNA binding protein): enables, ISO
- Nufip1 (nuclear FMR1 interacting protein 1): enables, ISO
- Nfib : enables, ISO
- Tinf2 (TERF1 interacting nuclear factor 2)
- Spen (spen family transcriptional repressor)
- Mbd5 (methyl-CpG binding domain protein 5): enables, ISO
- Ezh1 (enhancer of zeste 1 polycomb repressive complex 2 subunit): enables, ISO
- Thra (thyroid hormone receptor alpha)
